Organism: Homo sapiens
Source: miEAA, NPInter precursor

microRNAs (2):
hsa-mir-320a, hsa-mir-6838

microRNA set: RPL9
